Organism: Rattus norvegicus
Source: Gene Ontology annotations
Aspect: biological process
Evidence codes: IBA biological aspect of ancestor

Genes annotated directly (1):
- Fnta (farnesyltransferase, CAAX box, subunit alpha): involved in, IBA

GO term: peptide pheromone maturation
The generation of a mature, active peptide pheromone via processes unique to its processing and modification. An example of this process is found in Saccharomyces cerevisiae.
Identifier: GO:0007323
Synonyms: pheromone processing
Parent terms: is a protein maturation
